Organism: Homo sapiens
Source: Gene Ontology annotations
Aspect: molecular function
Evidence codes: IBA biological aspect of ancestor; IDA direct assay; IEA electronic annotation; ISS sequence or structural similarity

Genes annotated directly (3):
- CP (ceruloplasmin): enables, IEA
- CYBRD1 (cytochrome b reductase 1): enables, IDA PMID:14499595
- FRRS1 (ferric chelate reductase 1): enables, ISS (has input iron(3+)); IBA; ISS PMID:14499595

Further genes annotated to more specific terms (17):
CYB561D1, FTH1, MTRR, POR, CYB561A3, STEAP4, HEPH, FTH1P19, FTHL17, STEAP2, MMACHC, FTMT, FXN, CYB561D2, STEAP3, CYB561, HEPHL1

GO term: oxidoreductase activity, acting on metal ions
Catalysis of an oxidation-reduction in which the oxidation state of metal ion is altered.
Identifier: GO:0016722
Parent terms: is a oxidoreductase activity
Child terms with annotated genes: oxidoreductase activity, acting on metal ions, NAD or NADP as acceptor (5); oxidoreductase activity, acting on metal ions, oxygen as acceptor (8); iron-cytochrome-c reductase activity (1); transmembrane ascorbate ferrireductase activity (5)
